# Chromaffin cells, Kidney

Organism: Homo sapiens
Source: singleCellBase
Tissue: Kidney

Markers, PMID 32946775 (1):
PHOX2B

Markers, PMID 32946775 (3):
NPY, NTRK1, PRPH

Markers, PMID 32946775 (2):
TH CHGB

Subtypes: Non-cycling chromaffin cells
Papers: Single-Cell Characterization of Malignant Phenotypes and Developmental Trajectories of Adrenal Neuroblastoma
